# Brown syndrome

Organism: Homo sapiens
Source: Enrichr library Rare Diseases GeneRIF ARCHS4 Predictions
Set type: genes associated with a disease
Resource: https://www.ncbi.nlm.nih.gov/gene/about-generif

Genes (200):
WDR81, STRN4, MPRIP, INTS1, FAM168A, WNK1, ARHGEF11, TMEM127, HUWE1, SPTAN1, IQSEC1, ATP2A2, ZER1, NCOR2, DVL3, ZNF865, SGSM2, SDF4, LENG8, HTT, ILRUN, OGDH, ARHGEF2, SLC4A2, NEURL4,
CENPB, UBR4, KDM2A, HDLBP, RAPGEF1, NACC2, SYMPK, PPP6R2, TLN1, ULK1, MCM3AP, GRINA, MYO18A, TNK2, ZNF316, TRIO, MINK1, GAA, TRIP12, EHBP1L1, PLEKHM2, GAS7, SBNO2, ITPK1, SREBF2,
DYNC1H1, TRAPPC10, KMT2B, SCAF1, EIF4G1, DNM2, PTPA, MEF2D, ARAP1, PKD1P1, FLII, PCNX3, DNAJC5, USF2, CARM1, MOGS, KLF13, LAMP1, TPCN1, ISY1-RAB43, HECTD4, BLTP2, PIP5K1C, PI4KA, PRRC2A,
MEGF8, RAI1, ARF3, KIF1C, MAPKAPK2, DYNLL2, SUPT6H, MGRN1, FBRS, PNPLA6, SH3BP5L, TRRAP, TMEM63B, RALGDS, OGFR, RAB35, HIRA, SRRM2, CCAR2, NUCB1, ZNF592, ERF, GBF1, ATXN2L, MFN2,
MADD, CHD3, ANAPC2, ZDHHC5, SEPTIN9, SMG5, FBXL19, CLUH, ZMIZ2, PTPN23, PHRF1, FAM168B, GIT1, SIRPA, MAP4, RXRA, SKI, ABCA2, TBC1D9B, ZSWIM8, NPLOC4, CIC, ACIN1, MAPK8IP3, PBX2,
WDTC1, AGPAT3, PPP3R1, SNRNP70, ADD1, RP11-958N24.1, CAMTA2, SPTBN1, AKT1, BAG6, ARHGAP35, CDC42BPB, PKD1, ATXN7L3, SIN3B, PACSIN2, USP19, TFE3, AGAP3, YWHAG, INPPL1, SH3GLB2, MAP7D1, ZNF710, NOP9,
CHMP4B, ACAP3, AP3D1, PPP6R1, TMEM259, MYH9, PPP1R12C, KLC2, ANKRD52, CLCN7, UPF1, TOM1L2, SEC16A, SUPT5H, GNB1, BTBD2, CMTR1, PRRC2B, PRR12, MYO9B, IGF2R, ABR, XAB2, ATN1, GCN1,
SBF1, NDST1, RPTOR, INF2, GAK, U2AF2, GPR107, ZC3H7B, GNB2, CLPTM1, DNAJB2, PIEZO1, NFE2L1, PRKACA, DENND4B, TAOK2, TNPO2, PRPF8, PPP1R9B, DGKZ, REXO1, PLXNB2, KDM5C, NUMA1, SRCAP
